increased fat cell size
Rattus norvegicus, Rat Genome Database, Mammalian Phenotype annotations

increased size of fat-storing cells found mostly in the abdominal cavity and subcutaneous tissue of mammals

Identifier: MP:0006094
Synonyms: adipocyte hypertrophy; fat cell hypertrophy
Parent terms: is a abnormal fat cell morphology

Genes whose perturbation gives this phenotype (4):
- Cyp2j4 (cytochrome P450, family 2, subfamily j, polypeptide 4): PMID:29656108
- Lepr (leptin receptor): PMID:27225180; PMID:26537785
- Mc4r (melanocortin 4 receptor): PMID:21527895
- Pparg (peroxisome proliferator-activated receptor gamma): PMID:27381370
